mgc803
Homo sapiens, Harmonizome dataset GeneRIF Biological Term Annotations

Set type: biological term
Association: gene-biological term associations from literature-supported statements describing functions of genes
Measurement: association by literature curation

Genes (9):
ABCC4 E2F1 IL6R CDX2 NDST1 MIR23A SUV39H1 BIRC5 ING2
